ZNF229
Homo sapiens, miEAA, miRTarBase mature

microRNAs (3):
- hsa-miR-1250-3p
- hsa-miR-153-5p
- hsa-miR-4668-5p
